# pattern recognition receptor activity

Organism: Mus musculus
Source: Gene Ontology annotations
Aspect: molecular function
Evidence codes: IBA biological aspect of ancestor; IDA direct assay; IEA electronic annotation; IGI genetic interaction; IMP mutant phenotype; ISO sequence orthology; ISS sequence or structural similarity

Combining with a pathogen-associated molecular pattern (PAMP), a structure conserved among microbial species to initiate an innate immune response.

Genes annotated directly (21):
- Aim2 (absent in melanoma 2): enables, IDA (part of AIM2 inflammasome complex assembly) PMID:23567559; IDA (part of AIM2 inflammasome complex assembly; directly positively regulates signaling adaptor activity) PMID:23567559; IDA (part of DNA damage response; part of AIM2 inflammasome complex assembly; occurs in intestinal crypt stem cell; occurs in site of double-strand break; directly positively regulates signaling adaptor activity) PMID:27846608; IDA (part of DNA damage response; part of brain development; part of AIM2 inflammasome complex assembly) PMID:32350463; 2 more
- Asgr1 (asialoglycoprotein receptor 1): enables, IBA; IEA; ISO
- C1qtnf6 (C1q and tumor necrosis factor related protein 6): enables, IBA; IEA
- Clec12a (C-type lectin domain family 12, member a): enables, IMP PMID:31269448; IDA PMID:36542980; IEA; ISO
- Clec4d (C-type lectin domain family 4, member d): enables, ISS; IBA; IEA; ISO
- Clec4e (C-type lectin domain family 4, member e): enables, IMP PMID:18490740; IDA PMID:20008526; ISS; IBA; 2 more
- Clec4n (C-type lectin domain family 4, member n): enables, IMP (occurs in macrophage; part of stimulatory C-type lectin receptor signaling pathway; part of detection of yeast; part of antifungal innate immune response) PMID:22041900; ISS; IBA; IEA; 1 more
- Clec7a (C-type lectin domain family 7, member a): enables, IMP PMID:15213161; IMP PMID:17159984; IDA (occurs in dendritic cell; part of stimulatory C-type lectin receptor signaling pathway) PMID:19136564; IBA; 2 more
- Colec12 (collectin sub-family member 12): enables, IEA; ISO; ISS PMID:11564734
- Fcna (ficolin A): enables, ISS; ISO
- Fcnb (ficolin B): enables, ISS; IEA; ISO
- Gzmk (granzyme K): enables, ISS; IEA; ISO
- Mbl2 (mannose-binding lectin (protein C) 2): enables, ISO; IEA
- Nlrp1a (NLR family, pyrin domain containing 1A): enables, IBA; ISO
- Nlrp1b (NLR family, pyrin domain containing 1B): enables, IBA; ISO
- Nod1 (nucleotide-binding oligomerization domain containing 1): enables, IDA (part of positive regulation of canonical NF-kappaB signal transduction) PMID:18261938; IDA (has input Ripk2; part of response to endoplasmic reticulum stress) PMID:27007849; ISS; IBA; 2 more
- Nod2 (nucleotide-binding oligomerization domain containing 2): enables, IDA (part of positive regulation of canonical NF-kappaB signal transduction) PMID:18261938; IMP (part of positive regulation of non-canonical NF-kappaB signal transduction; occurs in macrophage) PMID:22033934; IMP PMID:25429073; IDA (has input Ripk2; part of response to endoplasmic reticulum stress) PMID:27007849; 3 more
- Tlr2 (toll-like receptor 2): enables, IMP (part of positive regulation of intracellular signal transduction; occurs in macrophage) PMID:22033934; ISO
- Tlr3 (toll-like receptor 3): enables, IMP (part of positive regulation of canonical NF-kappaB signal transduction) PMID:12855817; IDA (part of positive regulation of canonical NF-kappaB signal transduction) PMID:16260493; IGI with Map3k7 (part of positive regulation of canonical NF-kappaB signal transduction) PMID:16260493; IEA; 1 more
- Tlr7 (toll-like receptor 7): enables, IBA; IEA; ISO
- Tlr9 (toll-like receptor 9): enables, IBA; IEA; ISO

Genes annotated directly: enables, ISO (7):
- Trim5 (tripartite motif-containing 5)
- Trim30c (tripartite motif-containing 30C)
- Tlr5 (toll-like receptor 5)
- Trim30d (tripartite motif-containing 30D)
- Trim30a (tripartite motif-containing 30A)
- Trim12c (tripartite motif-containing 12C)
- Dmbt1 (deleted in malignant brain tumors 1)

Genes annotated directly: enables, IBA (15):
Asgr2, Cd207, Cd209a, Cd209b, Cd209c, Cd209d, Cd209e, Cd209g, Clec10a, Clec4a2, Clec4f, Clec4g, Fcer2a, Pycard, Tlr8

Genes annotated directly: enables, IEA; ISO (5):
Rigi, Ifih1, Nlrp6, Dhx16, Msr1

Further genes annotated to more specific terms (14):
Tlr6, Pglyrp1, Pglyrp3, Tlr1, Tlr4, Scarb1, Cd14, Ptafr, Pglyrp2, Zbp1, Cd180, Pglyrp4, Ly96, Cd36

Identifier: GO:0038187
Synonyms: PRR; PRR activity
Parent terms: is a signaling receptor activity
Child terms with annotated genes: polysaccharide immune receptor activity (1); lipopolysaccharide immune receptor activity (9); peptidoglycan immune receptor activity (4); lipoteichoic acid immune receptor activity (3); double-stranded RNA immune receptor activity (2)
